Phenotype: Spinal cord tumor
Species: Homo sapiens
Database: Human Phenotype Ontology gene annotations
Description: A neoplasm affecting the spinal cord.
Identifier: HP:0010302
Synonyms: Spinal cord tumour; Tumor of the spinal cord; Tumour of the spinal cord
Parent terms: is a Abnormal spinal cord morphology; is a Neoplasm of the central nervous system
Child terms with annotated genes: Spinal hemangioblastoma (2); Spinal lipoma (6)

Genes with this phenotype in their diseases (7):
- LZTR1 (leucine zipper like post translational regulator 1): Full schwannomatosis (ORPHA:93921, frequent); LZTR1-related schwannomatosis (OMIM:615670)
- FLI1 (Fli-1 proto-oncogene, ETS transcription factor): Peripheral primitive neuroectodermal tumor (ORPHA:370348, occasional)
- NF2 (NF2, moesin-ezrin-radixin like (MERLIN) tumor suppressor): Full schwannomatosis (ORPHA:93921, frequent); Full NF2-related schwannomatosis (ORPHA:637, frequent)
- COQ6 (coenzyme Q6, monooxygenase): Full schwannomatosis (ORPHA:93921, frequent)
- ZFTA (zinc finger translocation associated): Ependymoma (ORPHA:251636, occasional)
- SMARCB1 (SWI/SNF related BAF chromatin remodeling complex subunit B1): Full schwannomatosis (ORPHA:93921, frequent); SMARCB1-related schwannomatosis (OMIM:162091, 1/2)
- CREBBP (CREB binding lysine acetyltransferase): Rubinstein-Taybi syndrome due to 16p13.3 microdeletion (ORPHA:353281, very rare)

Further genes annotated to more specific terms (8):
CCND1, HOXA13, MNX1, RNU5B-1, RPL10, TRAPPC14, VANGL1, VHL
